Organism: Danio rerio
Source: Gene Ontology annotations
Aspect: cellular component
Evidence codes: IBA biological aspect of ancestor

Genes annotated directly (2):
- rmi1: part of, IBA
- top3a (DNA topoisomerase III alpha): part of, IBA

GO term: RecQ family helicase-topoisomerase III complex
A complex containing a RecQ family helicase and a topoisomerase III homologue (a member of the topoisomerase type IA subfamily); may also include one or more additional proteins; conserved from E. coli to human.
Identifier: GO:0031422
Synonyms: RecQ helicase-Topo III complex
Parent terms: is a DNA helicase complex; part of chromosome
